# positive regulation of antimicrobial humoral response

Organism: Macaca mulatta
Source: Gene Ontology annotations
Aspect: biological process
Evidence codes: IBA biological aspect of ancestor; IEA electronic annotation

Any process that activates or increases the frequency, rate, or extent of an antimicrobial humoral response.

Genes annotated directly (1):
- ACOD1 (aconitate decarboxylase 1): involved in, IBA; IEA

Further genes annotated to more specific terms (4):
IL17F, KLK3, PGC, IL17A

Identifier: GO:0002760
Synonyms: up regulation of antimicrobial humoral response; up-regulation of antimicrobial humoral response; upregulation of antimicrobial humoral response
Parent terms: is a regulation of antimicrobial humoral response; is a positive regulation of response to biotic stimulus; is a positive regulation of humoral immune response; is a positive regulation of defense response; is a positive regulation of response to external stimulus
Regulates: positively regulates antimicrobial humoral response
Child terms with annotated genes: positive regulation of antimicrobial peptide production (4)
